GO term: positive regulation of MAPK cascade
Species: Caenorhabditis elegans
Database: Gene Ontology annotations
Description: Any process that activates or increases the frequency, rate or extent of signal transduction mediated by the MAPK cascade.
Identifier: GO:0043410
Synonyms: positive regulation of MAP kinase cascade; positive regulation of MAP kinase kinase kinase cascade; positive regulation of MAPKKK cascade; positive regulation of mitogen activated protein kinase kinase kinase cascade; positive regulation of mitogen-activated protein kinase cascade; positive regulation of mitogen-activated protein kinase kinase kinase cascade
Parent terms: is a regulation of MAPK cascade; is a positive regulation of intracellular signal transduction
Regulates: positively regulates MAPK cascade
Child terms with annotated genes: positive regulation of stress-activated MAPK cascade (1); positive regulation of MAP kinase activity (3); positive regulation of ERK1 and ERK2 cascade (1)
Aspect: biological process
Evidence codes: IBA biological aspect of ancestor; IDA direct assay; IGI genetic interaction; IMP mutant phenotype

Genes annotated directly (7):
- cebp-1 (CCAAT/enhancer-binding protein homolog 1): involved in, IMP (happens during axon regeneration) PMID:19737525
- msp-77 (Major sperm protein 77/79): involved in, IDA PMID:11251118
- msp-79 (Major sperm protein 77/79): involved in, IDA PMID:11251118
- ndk-1 (Nucleoside diphosphate kinase): involved in, IMP PMID:23900546
- svh-1 (Serine protease svh-1): involved in, IGI with vhp-1 PMID:22388962
- svh-2 (Tyrosine-protein kinase receptor svh-2): involved in, IGI with vhp-1 PMID:22388962
- tpa-1 (Protein kinase C-like 1): involved in, IMP PMID:23072806

Genes annotated directly: involved in, IBA (6):
- daf-2 (Insulin-like receptor subunit beta;Protein kinase domain-containing protein;receptor protein-tyrosine kinase)
- egl-15 (Myoblast growth factor receptor egl-15;receptor protein-tyrosine kinase)
- hen-1 (HEsitatioN behavior)
- let-23 (Receptor tyrosine-protein kinase let-23;receptor protein-tyrosine kinase)
- let-756 (Protein let-756)
- T14E8.2 (uncharacterized protein)

Further genes annotated to more specific terms (5):
- fem-3 (Sex-determination protein fem-3)
- oma-1 (CCCH-type zinc finger protein oma-1)
- oma-2 (CCCH-type zinc finger protein oma-2)
- pde-6 (Phosphodiesterase;putative 3',5'-cyclic phosphodiesterase pde-6)
- Y67H2A.2 (Kelch domain-containing protein 10)
